GO term: threo-3-hydroxyaspartate ammonia-lyase activity
Species: Saccharomyces cerevisiae S288C
Database: Gene Ontology annotations
Description: Catalysis of the reaction: (3S)-3-hydroxy-L-aspartate = NH4 + oxaloacetate.
Identifier: GO:0030848
Parent terms: is a ammonia-lyase activity
Aspect: molecular function
Evidence codes: IDA direct assay; IEA electronic annotation; IMP mutant phenotype

Genes annotated directly (1):
- SRY1 (threo-3-hydroxy-L-aspartate ammonia-lyase SRY1): enables, IDA PMID:12951240; IMP PMID:12951240; IEA
